GO term: nuclear receptor binding
Species: Drosophila melanogaster
Database: Gene Ontology annotations
Description: Binding to a nuclear receptor protein. Nuclear receptor proteins are DNA-binding transcription factors which are regulated by binding to a ligand.
Identifier: GO:0016922
Synonyms: ligand-dependent nuclear receptor binding; nuclear hormone receptor binding
Parent terms: is a RNA polymerase II-specific DNA-binding transcription factor binding
Child terms with annotated genes: nuclear glucocorticoid receptor binding (1)
Aspect: molecular function
Evidence codes: IBA biological aspect of ancestor; IPI physical interaction

Genes annotated directly (10):
- E(bx) (Enhancer of bithorax): enables, IPI with EcR PMID:16264191
- alien (alien): enables, IPI with EcR PMID:10207062
- Lpt (Lost PHDs of trr): enables, IPI with EcR, usp PMID:22569554
- arm (armadillo): enables, IBA
- tai (taiman): enables, IPI with EcR PMID:11163181; IBA
- TP53INP (Tumor protein p53 inducible nuclear protein): enables, IPI with EcR PMID:20888228
- pzg (putzig): enables, IPI with pzg PMID:21385730
- LKRSDH (Lysine ketoglutarate reductase/saccharopine dehydrogenase): enables, IPI with EcR PMID:18695041
- Bap111 (Brahma associated protein 111kD): enables, IBA
- Gug (Grunge): enables, IPI with tll PMID:16481466

Further genes annotated to more specific terms (1):
Hr38
